GO0016620 oxidoreductase activity acting on the aldehyde or oxo group of donors nad or nadp as acceptor
Mus musculus, miEAA, miRWalk GO mature

microRNAs (9):
- mmu-miR-149-5p
- mmu-miR-17-5p
- mmu-miR-181a-5p
- mmu-miR-19b-3p
- mmu-miR-301b-3p
- mmu-miR-34b-5p
- mmu-miR-362-5p
- mmu-miR-758-3p
- mmu-miR-9-5p
